# nicardipine

Organism: Rattus norvegicus
Source: DrugCentral

Targets (14):
- Adora1 (adenosine A1 receptor): pKi 4.71; gpcr
- Adora2a (adenosine A2a receptor): pKi 4.2; gpcr
- Adora3 (adenosine A3 receptor): pKi 4.96; gpcr
- Adra1a (adrenoceptor alpha 1A): pIC50 5.44; gpcr
- Adra1b (adrenoceptor alpha 1B): pIC50 5.44; gpcr
- Adra1d (adrenoceptor alpha 1D): pIC50 5.44; gpcr
- Adra2a (adrenoceptor alpha 2A): pIC50 5.85; gpcr
- Adra2b (adrenoceptor alpha 2B): pIC50 5.85; gpcr
- Adra2c (adrenoceptor alpha 2C): pIC50 5.85; gpcr
- Cacna1c (calcium voltage-gated channel subunit alpha1 C): pKi 9.08; ion channel
- Cacna1d (calcium voltage-gated channel subunit alpha1 D): pKi 9.08; ion channel
- Cacna1s (calcium voltage-gated channel subunit alpha1 S): pKi 9.08; ion channel
- Kcna4 (potassium voltage-gated channel subfamily A member 4): blocker; pIC50 6.1; ion channel
- Slc29a1 (solute carrier family 29 member 1): pKi 5.27; transporter
